Organism: Candida albicans SC5314
Source: Gene Ontology annotations
Aspect: biological process
Evidence codes: IBA biological aspect of ancestor

Genes annotated directly (2):
- PRI2 (DNA primase subunit): involved in, IBA
- CAALFM_C505350WA (DNA primase subunit): involved in, IBA

GO term: DNA replication, synthesis of primer
The synthesis of a short nucleotide polymer using one strand of unwound DNA as a template. The product is usually a RNA molecule between 4-15 nucleotides long that provides a free 3'-OH that can be extended by DNA-directed DNA polymerases. In certain conditions, for example in response to DNA damage, some primases synthesize a DNA primer.
Identifier: GO:0006269
Parent terms: is a RNA biosynthetic process; part of DNA-templated DNA replication
